Organism: Homo sapiens
Source: Enrichr library DisGeNET
Set type: genes associated with a disease
Resource: https://www.disgenet.org

Genes (26):
ATG16L1 ATP12A BCAR3 CAT CBLIF CCN3 CDK2AP1 CPE F2RL1 FUT2 GNE IFNA1 IFNA13 IFNG IL22 IRGM LAMP3 LSAMP MME PDP1 PGLYRP3 PRSS57 RTN2 SARS1 SPI1
STX2

Gene set: Gastroenteritis
